Quinomycin A BOSS
Homo sapiens, Enrichr library DSigDB

Set type: genes related to a drug: targets, kinase assay hits, perturbation signatures and literature links
Resource: http://tanlab.ucdenver.edu/DSigDB/DSigDBv1.0/

Genes (24):
BLM CFTR EPAS1 FEN1 HIF1A IL1B MBD2 NCOA1 NCOA2 NCOA3 NFE2L2 NR2E3 NR2F2 NR5A1 NR5A2 PAX8 POLH POLI POLK PRNP RAD52 SETD2 VEGFA WRN
